ZNF493 (zinc finger protein 493)
Homo sapiens, ChIP-Atlas target genes

Method: ChIP-seq peaks within 1 kb of the transcription start site, averaged over public experiments; at most 1,000 genes are listed

Genes ranked by mean peak score (88):
- STAT6 (signal transducer and activator of transcription 6)
- CASC3 (CASC3 exon junction complex subunit)
- CYP4F11 (cytochrome P450 family 4 subfamily F member 11)
- TEX19 (testis expressed 19)
- WASF2 (WASP family member 2)
- TTC1 (tetratricopeptide repeat domain 1)
- GPR137 (G protein-coupled receptor 137)
- POLR2J3 (RNA polymerase II subunit J3)
- COL6A1 (collagen type VI alpha 1 chain)
- RND1 (Rho family GTPase 1)
- ARFGEF2 (ARF guanine nucleotide exchange factor 2)
- ZNF790 (zinc finger protein 790)
- ZNF260 (zinc finger protein 260)
- ZNF383 (zinc finger protein 383)
- RRN3 (RNA polymerase I transcription factor RRN3)
- SPDYE14 (speedy/RINGO cell cycle regulator family member E14)
- SPDYE10 (speedy/RINGO cell cycle regulator family member E10)
- SPSB1 (splA/ryanodine receptor domain and SOCS box containing 1)
- NTNG2 (netrin G2)
- CD300A (CD300a molecule)
- LGR6 (leucine rich repeat containing G protein-coupled receptor 6)
- ERAP1 (endoplasmic reticulum aminopeptidase 1)
- SPRING1 (SREBF pathway regulator in golgi 1)
- RNFT2 (ring finger protein, transmembrane 2)
- ZNF829 (zinc finger protein 829)
- ZNF568 (zinc finger protein 568)
- NDUFA2 (NADH:ubiquinone oxidoreductase subunit A2)
- IK (IK cytokine)
- ARSA (arylsulfatase A)
- ZNF566 (zinc finger protein 566)
- CATSPERG (catsper channel auxiliary subunit gamma)
- ZNF773 (zinc finger protein 773)
- ZNF527 (zinc finger protein 527)
- SOX8 (SRY-box transcription factor 8)
- LMF1 (lipase maturation factor 1)
- FOXK1 (forkhead box K1)
- RAB7B (RAB7B, member RAS oncogene family)
- GBA1 (glucosylceramidase beta 1)
- CIC (capicua transcriptional repressor)
- ZCCHC24 (zinc finger CCHC-type containing 24)
- NRSN2 (neurensin 2)
- ECE1 (endothelin converting enzyme 1)
- ZNF571 (zinc finger protein 571)
- ZNF540 (zinc finger protein 540)
- RSPH4A (radial spoke head component 4A)
- PTP4A2 (protein tyrosine phosphatase 4A2)
- PDE4A (phosphodiesterase 4A)
- SPACA6 (sperm acrosome associated 6)
- SCN1B (sodium voltage-gated channel beta subunit 1)
- GAGE2C (G antigen 2C)
- GAGE2B (G antigen 2B)
- GAGE2A (G antigen 2A)
- MC5R (melanocortin 5 receptor)
- ACTN2 (actinin alpha 2)
- TMEM98 (transmembrane protein 98)
- DYNLT2B (dynein light chain Tctex-type 2B)
- ADAMTS10 (ADAM metallopeptidase with thrombospondin type 1 motif 10)
- ZNF565 (zinc finger protein 565)
- ZNF471 (zinc finger protein 471)
- ZNF146 (zinc finger protein 146)
- SMAP2 (small ArfGAP2)
- NECAB2 (N-terminal EF-hand calcium binding protein 2)
- CPN2 (carboxypeptidase N subunit 2)
- EPB41L1 (erythrocyte membrane protein band 4.1 like 1)
- ASPHD1 (aspartate beta-hydroxylase domain containing 1)
- IGDCC4 (immunoglobulin superfamily DCC subclass member 4)
- SELL (selectin L)
- ZNF850 (zinc finger protein 850)
- PTPRU (protein tyrosine phosphatase receptor type U)
- FOXS1 (forkhead box S1)
- UBE2QL1 (ubiquitin conjugating enzyme E2 QL1)
- PRRT4 (proline rich transmembrane protein 4)
- VANGL1 (VANGL planar cell polarity protein 1)
- OPN4 (opsin 4)
- CASP7 (caspase 7)
- TMEM114 (transmembrane protein 114)
- NOVA1 (NOVA alternative splicing regulator 1)
- ASGR2 (asialoglycoprotein receptor 2)
- ZNF292 (zinc finger protein 292)
- ZNF233 (zinc finger protein 233)
- STX16 (syntaxin 16)
- ATXN7L2 (ataxin 7 like 2)
- ZNF345 (zinc finger protein 345)
- ZNF420 (zinc finger protein 420)
- RASD2 (RASD family member 2)
- LCK (LCK proto-oncogene, Src family tyrosine kinase)
- TBXA2R (thromboxane A2 receptor)
- KLC3 (kinesin light chain 3)
